Organism: Homo sapiens
Source: Harmonizome dataset DisGeNET Gene-Disease Associations
Set type: disease
Association: gene-disease associations curated from genetic association studies
Measurement: genetic association by data aggregation from genome-wide association and other genetic association studies

Genes (25):
IL1A, PTGS2, NOS2, S100B, GJA1, IL1B, PPARG, IL6, MMP9, RETN, ICAM1, ACSM3, TIMP3, RYR2, EDN1, S100A1, AFP, HMGB1, CNR1, ADM, MMP3, OPRM1, NOS1, PCYT1A, KLF4

Gene list: Cyclical Vomiting Syndrome (Disorder)
Link: https://www.disgenet.org/browser/0/1/0/C0152164
